# ZNF449 (zinc finger protein 449)

Organism: Homo sapiens
Source: ChEA3 tissue library, cervix
Content: genes co-expressed with the factor in samples of this tissue

Co-expressed genes (300):
CEP290, ZC3H11A, MFSD8, PRP4K, PRPF39, PTAR1, ZNF248, PNISR, NR2C1, FZD3, PAXBP1, RBM6, TAS2R20, ZDHHC23, LUC7L3, RNPC3, TTC14, ACAD11, WDR11, RP11-192M23.1, ZNF572, MTERF2, TEX56P, SNX13, RP11-474D14.2,
SLC25A27, SRSF11, SLC5A3, FRA10AC1, TIA1, ADAT2, BRWD1, TARBP1, EFCAB7, NTAN1P2, NKTR, FANCL, ANAPC4, RLIM, SLC25A36, DMXL1, PANK3, ZNF678, HNRNPDL, THOC2, RP11-241F15.1, ZBTB33, THOC1, PLEKHA8, DENND11,
ZGRF1, FHIP2A, SLC11A2, ZFC3H1, RP11-568G11.4, NUFIP2, ZRANB2, TRAF5, PHIP, ZKSCAN8, WDR19, U2SURP, SAGE1, FSD1L, ETAA1, CCAR1, ZMYM2, AP000866.1, MRE11, RANBP6, TCERG1, IGIP, ZBTB34, GOLGB1, ZFP62,
VWDE, ZNF326, CAPRIN2, ALG10B, ANKRD10, SAMD8, DGKE, SMCHD1, NDUFAF7, FNBP4, YTHDC2, FUBP1, LRP6, ZBED5, LTN1, DDX17, PRKAA2, CRYGS, ANKRD20A8P, PRPF40A, RBM45, PHF3, MKLN1, REV1, ARGLU1,
RBM26, FAM76B, TTC17, RBAK, RCOR3, SKIC3, PURA, PTCD3, TLCD4-RWDD3, RWDD3, RBMXL1, TAS2R6P, CLHC1, ATM, CD46, RBM25, PTPN4, VPS13A, NHLRC3, RP11-474L23.3, JRKL, ZNF266, TRMT13, ZNF451, DOP1A,
WDSUB1, TTC21B, SHOX2, BTAF1, MED23, SETD6, SLC37A3, RPGRIP1L, TRAF6, USP45, TRIM33, UBN2, MYSM1, ACKR4, RNF169, SCML1, CEP295, CREBZF, ANKRD26, LCORL, MTX3, ETNK1, FBXO9, MSANTD2, ASB14,
SACS, WDR35, DCAF4L2, CEP350, DMTF1, USP33, DNM1L, ZBTB26, AKAP9, RP11-777F6.3, ZNF12, SNAP25, DDX5, CPSF6, CRYZP1, CMTR2, NBPF8, TPP2, RANBP2, DORIP1, LPGAT1, RBL2, UBR5, POLI, AC013267.1,
SENP6, PTPDC1, EZH2, TUT4, CDHR3, PEX1, GNPDA2, TAS2R5, FBXL4, ANAPC5, AHSA2P, SCML2, YOD1, ARHGAP12, ZXDA, GOLGA4, ZSCAN29, ZNF887P, ANKRD36, SLC4A7, RP11-210N13.1, CH17-258A22.4, ZNF300, GK5, FAR1,
ZDBF2, MTRF1, CEPT1, METTL4, RP11-562I5.1, CDCA7, FBXO43, AC092881.1, HACE1, USP34, PHOSPHO2, CCDC93, RP11-266L9.3, HECTD2, RBM12B, TPR, RP3-405J10.5, ARL5A, CCDC191, XPO4, CHD1, ARHGAP21, RAVER2, IFT80, PRTG,
CEP57, VCPIP1, RICTOR, CRBN, ZNF700, ATP11C, KLHL31, RP11-564D11.3, PDE8A, AC026348.1, FASTKD1, KLHL15, CBR4, TMEM65, PRKAB2, PIKFYVE, ATR, SHPRH, RP11-1070B7.3, TDRD3, ZNF33BP1, BIRC6, FBXO3, SLITRK5, MON2,
DYRK2, TMEM170B, PCMTD1, CCT6A2P, TEX15, CHD9, CSPP1, PKN2, MPHOSPH9, MTF2, AC006978.6, ELL3, KRIT1, PREPL, AK3P3, NAA16, BDP1, WASHC4, FMNL2, ZBTB37, POTEF, CRYBG3, FOXD4L5, RNF19A, ZNF207,
SRGAP2C, BLTP1, ENTPD4, NEMP1, LGR4, SUPT20H, KNTC1, FRG1GP, HOXD10, ZNF644, TRPM7, NAPB, UBE2G2, DCUN1D4, OTUD3, VPS54, NHLRC2, TAS2R4, RGPD6, UBA5, ATAD5, AHI1, USP47, SASS6, PPP4R1L
